Organism: Saccharomyces cerevisiae S288C
Source: Alliance of Genome Resources disease annotations
Evidence codes: IEA electronic annotation

Associated genes (3):
- CTA1 (catalase A): marker via orthology, IEA based on CAT (Hsa)
- CTT1 (catalase T): marker via orthology, IEA based on CAT (Hsa)
- OGG1 (8-oxoguanine glycosylase OGG1): implicated via orthology, IEA based on OGG1 (Hsa)

Disease: pterygium
A corneal disease that is characterized by a triangular tissue growth located in cornea of the eye that is the result of collagen degeneration and fibrovascular proliferation.
Identifier: DOID:0002116
Synonyms: pterygiums; surfer's eye
Parent terms: is a corneal disease
